# DEFB107B

Organism: Homo sapiens
Source: miEAA, miRTarBase mature

microRNAs (5):
- hsa-miR-4452
- hsa-miR-183-3p
- hsa-miR-6856-3p
- hsa-miR-7158-5p
- hsa-miR-548v
